Relations of Homo sapiens NPPA in curated interaction databases, through Pathway Commons

NPPA interacts with A2ML1 (IntAct/BioGRID) [PMID 28514442, 33961781]; ACADVL (IntAct/BioGRID) [PMID 28514442, 33961781]; ACP3 (IntAct/BioGRID) [PMID 28514442, 33961781]; ALOX12B (IntAct/BioGRID) [PMID 28514442, 33961781]; ALOX15B (IntAct/BioGRID) [PMID 28514442, 33961781]; ARG1 (IntAct/BioGRID) [PMID 28514442]; ARHGEF5 (BIND) [PMID 15604093]; CAPNS2 (IntAct/BioGRID) [PMID 28514442]; CPA4 (IntAct/BioGRID) [PMID 28514442, 33961781]; CST6 (IntAct/BioGRID) [PMID 28514442]; CTPS2 (BioGRID) [PMID 33961781]; CTSV (IntAct/BioGRID) [PMID 28514442, 33961781]; ECM1 (IntAct/BioGRID) [PMID 28514442, 33961781]; EPB41 (BioGRID) [PMID 12542678]; ESR1 (BioGRID/HPRD) [PMID 15604093]; GDPD3 (IntAct/BioGRID) [PMID 28514442, 33961781]; HNF4A (BIND/BioGRID/HPRD) [PMID 15604093]; HSF2BP (IntAct/BioGRID) [PMID 32296183]; IMPA2 (IntAct/BioGRID) [PMID 28514442]; IPO4 (BioGRID) [PMID 33961781]; ISCA2 (BioGRID) [PMID 33961781]; IVL (IntAct/BioGRID) [PMID 28514442, 33961781]; JUP (IntAct/BioGRID) [PMID 28514442, 33961781]; LCN2 (IntAct/BioGRID) [PMID 28514442, 33961781]; MAGEA12 (IntAct/BioGRID) [PMID 25416956, 32296183].
NPPA interacts with ME1 (IntAct/BioGRID) [PMID 28514442]; METAP1 (IntAct/BioGRID) [PMID 28514442, 33961781]; MME (BioGRID/HPRD) [PMID 2531377]; NDUFAF5 (IntAct/BioGRID) [PMID 28514442, 33961781]; NDUFAF7 (IntAct/BioGRID) [PMID 28514442, 33961781]; NME2 (BioGRID) [PMID 33961781]; NPR1 (BioGRID/HPRD) [PMID 1660465, 12547834]; NPR2 (BioGRID) [PMID 1309330, 1660465, 1672777]; NPR3 (BioGRID/HPRD) [PMID 1309330, 1660465, 1672777, 2169733, 16870210]; NR5A2 (BIND/BioGRID/HPRD) [PMID 15604093]; NUDT8 (IntAct/BioGRID) [PMID 28514442, 33961781]; OBSCN (IntAct/BioGRID) [PMID 28514442]; P2RX3 (BIND) [PMID 15604093]; PDF (IntAct/BioGRID) [PMID 28514442]; PM20D1 (IntAct/BioGRID) [PMID 28514442, 33961781]; PMPCA (IntAct/BioGRID) [PMID 28514442, 33961781]; PMPCB (IntAct/BioGRID) [PMID 28514442, 33961781]; PMVK (IntAct/BioGRID) [PMID 28514442, 33961781]; POF1B (IntAct/BioGRID) [PMID 28514442]; RORB (BioGRID/HPRD) [PMID 15604093]; S100A9 (IntAct/BioGRID) [PMID 28514442]; SDR9C7 (IntAct/BioGRID) [PMID 28514442, 33961781]; SERPINB3 (IntAct/BioGRID) [PMID 28514442, 33961781]; SERPINB4 (IntAct/BioGRID) [PMID 28514442, 33961781]; SMYD2 (IntAct/BioGRID) [PMID 28514442, 33961781].
NPPA interacts with TGM1 (IntAct/BioGRID) [PMID 28514442, 33961781]; TMEM63C (BioGRID) [PMID 33961781]; TRPC4AP (BioGRID) [PMID 33961781]; UBQLN1 (IntAct/BioGRID) [PMID 25416956]; UBQLN2 (IntAct/BioGRID) [PMID 32296183]; UBQLN4 (IntAct/BioGRID/HPRD) [PMID 16713569]; VGF (BioGRID) [PMID 33961781]; ZNG1A (BioGRID) [PMID 33961781].